Organism: Homo sapiens
Source: ChEA3 tissue library, lymphatic
Content: genes co-expressed with the factor in samples of this tissue

Co-expressed genes (300):
RP11-763B22.3, RP11-89K11.1, CICP4, TMEM191A, FAM90A2P, CYP4F35P, POM121L9P, RP11-108M9.5, TMEM265, BDNF, AC007875.2, RP13-726E6.2, MICE, C10orf143, TRGV2, GFOD3P, AGAP10P, TZMP1, RP3-465N24.5, HOXB3, RASA4DP, RP11-141C7.2, RFPL3S, SPNS1, AGAP4,
TPRG1, CTD-2575K13.6, ARIH2, LA16C-306E5.2, TEX21P, MDP1, BAHD1, ERVK3-1, MATN1, CROCCP2, SERGEF, AGAP5, BBOF1, CICP16, TRGV3, RP11-495P10.10, TMEM102, RP11-274B21.2, BEND3P3, RP11-6L6.2, PDPR, RP11-574K11.31, RP11-392E22.5, AC010547.9, TRPC5OS,
VPS11, CSPG4P10, RP11-274B21.12, BET1L, GARIN4, TDH, CDK3, GS1-259H13.13, SVIL2P, ZFP90, ATE1OSP, FAM231D, RIOX1, TSSK1B, RP11-295P9.13, AGAP7P, ENPP7P1, ALX3, AC213203.1, ZBTB45, FIGNL2, ZNF705EP, DFFBP1, AC009120.3, HCG27,
AC005779.2, KIZ, FAM238A, GAPDHS, CTD-2313N18.7, AC068279.3, THTPA, ANKRD18CP, AF011889.5, NEURL4, E2F4, RP1-302G2.5, TRGV1, RP11-894J14.5, RP11-756A22.7, RP11-303G3.6, FUT4, NUPR2, RP11-392E22.9, RP3-511B24.5, H2BC1, FADD, NOL12, SLX1B, RP11-402G3.5,
ALKBH6, RP11-402G3.3, SUGT1P1, SMURF2P1, CXorf51B, RFX4, PAGE2, CATSPERZ, HMGB3P20, RP11-885B4.2, RP11-84A14.6, DEFB109D, POLDIP2, RP11-123K3.4, CDIPTOSP, SMIM2, INCA1, RP5-937E21.8, PPP1R2B, PPP1R2, EDC4, TUBA3C, HSFY2, GFER, CCDC179,
BMS1P3, ABHD16A, MRPS31P5, FAM187A, RP11-111F5.5, RP1-172N19.1, WASHC2FP, RP11-128B16.5, WEE2, MIPEPP3, RP1-283E3.4, ZSWIM8, AC245100.1, OVCA2, C16orf82, ANKRD20A5P, BMS1P4, PAIP2, DEFB109B, PGBD4P3, CD99P1, CTD-2547E10.6, GPS2, CTD-2666L21.1, CST13P,
RNASE11, STRIP1, AC016582.2, RP11-206L10.8, PFN1P4, GPR162, PAGE2B, POLR1HASP, ESRRAP2, TSGA10IP, ZNF550, SPDYE18, AP4B1, CSPG4P11, RP11-382B18.5, SSUH2, MC1R, CTB-161M19.2, TTC36, RPL23AP53, LY6K, RP11-505K9.4, RP11-453E17.3, FAM236A, XX-FW81066F1.2,
ERICH6, PDZK1P1, SRP54-AS1, HCG22, MRPL35P3, TPTE, SULT1A2, RP13-33H18.1, RP11-795F19.5, CHMP4A, MRPS31P4, ZNF518A, RP11-690I21.3, RPS21P4, ARMH4, RP11-475I24.9, RPS10, NR2E3, RP11-343C2.7, ATG101, RP11-508N22.9, ZBTB45P1, NBPF5P, PPP1R2P1, LRRC7,
PGAM2, RNY4P13, CSPG4P5, CEP164P1, SUGT1P3, ADAM7, CFAP99, NBPF1, AC096579.13, ZCCHC18, GLUD1P2, SDHAP1, R3HDM2, LIAT1, ALG1L2, CCDC192, KRTAP5-2, SEC22B, RP11-343C2.9, TRIM26BP, GCSHP3, GPR79P, MYLK4, PFN1P6, AC004381.8,
AP002884.2, POLR1E, RPL23AP87, ZNF512, PARGP1, AL450992.6, RP11-949J7.8, FAM182B, PRIM2, RP11-73B2.6, RP11-1223D19.1, OR7E47P, AC005154.7, TRGV4, RP4-614O4.11, CCDC180, ADAM20P1, RP11-23J9.6, DCP1A, XXBAC-BPG32J3.20, BMS1P7, PFN1P3, CAPN3, AC092835.2, AC007228.8,
GS1-600G8.4, AC092651.1, MMP24OS, RP11-346J10.2, BMS1P2, WASHC2EP, OR7E126P, MBLAC1, RP11-77K12.5, RP11-50E11.2, RP3-461F17.3, RP11-574E24.3, ZNF337, LRRC77P, PDXDC2P, CCDC196, RP11-369J21.13, RCN1P2, L3HYPDH, RP11-643G16.4, RP11-262H14.11, MRPL46, FER1L5, AP003419.11, RAB3A,
ZNF596, NBDY, HLA-J, CBR3, RPSAP41, AC010980.2, RP11-43F13.1, RP11-407P15.1, CYP4F29P, CASP8AP2, LRRC37BP1, RAB28P5, PFN1P8, INHCAP, SAPCD1, RP11-322N21.2, CCDC150P1, RP11-249L12.1, OR5BK1P, CHFR, RP11-23J9.7, ENPP7P4, RP11-6B6.3, GOLGA8M, SLC25A24P1

Transcription factor: HOXB2 (homeobox B2)
